ALOISINE A
Homo sapiens, DSigDB

Evidence: Therapeutic Target Database

Inhibitor (5):
- CDK2 (cyclin dependent kinase 2)
- CCNE1 (cyclin E1)
- CDK5 (cyclin dependent kinase 5)
- PCNA (proliferating cell nuclear antigen)
- CCNA2 (cyclin A2)
